Human alphaherpesvirus 2 envelope glycoprotein L (gene: UL1)
Homo sapiens, Enrichr library Virus-Host PPI P-HIPSTer 2020

Set type: human proteins that interact, or are predicted to interact, with a virus or viral protein
Resource: http://phipster.org/

Genes (11):
BAG3, CDK2, CSNK2A1, ELAVL1, GRB2, GSK3B, MSN, SRC, STAT1, STAT3, VARS1
